Myocardial Infarction
Homo sapiens, miEAA, MNDR precursor

microRNAs (12):
hsa-mir-451a hsa-mir-663a hsa-mir-124-2 hsa-mir-664a hsa-mir-371a hsa-mir-151a hsa-mir-203a hsa-mir-1184-1 hsa-mir-486-1 hsa-mir-509-1 hsa-mir-124-3 hsa-mir-1972-1
